Organism: Homo sapiens
Source: Enrichr library lncHUB lncRNA Co-Expression
Set type: genes whose expression correlates most with the named gene across public RNA-seq samples
Resource: https://amp.pharm.mssm.edu/lnchub/

Genes (100):
- TMPRSS2 (transmembrane serine protease 2)
- ACSL3 (acyl-CoA synthetase long chain family member 3)
- SH3RF1 (SH3 domain containing ring finger 1)
- TRPM8 (transient receptor potential cation channel subfamily M member 8)
- KLK4 (kallikrein related peptidase 4)
- MIA3 (MIA SH3 domain ER export factor 3)
- PGM3 (phosphoglucomutase 3)
- PMEPA1 (prostate transmembrane protein, androgen induced 1)
- COPG1 (coat protein complex I subunit gamma 1)
- ZNF613 (zinc finger protein 613)
- HDLBP (high density lipoprotein binding protein)
- TGFBRAP1 (transforming growth factor beta receptor associated protein 1)
- GLO1 (glyoxalase I)
- STEAP1 (STEAP family member 1)
- STEAP2 (STEAP2 metalloreductase)
- PLA2G7 (phospholipase A2 group VII)
- SND1 (staphylococcal nuclease and tudor domain containing 1)
- EIF2AK4 (eukaryotic translation initiation factor 2 alpha kinase 4)
- TAOK3 (TAO kinase 3)
- NDRG3 (NDRG family member 3)
- ATP2C1 (ATPase secretory pathway Ca2+ transporting 1)
- FBXO25 (F-box protein 25)
- NPY4R (neuropeptide Y receptor Y4)
- RFPL3 (ret finger protein like 3)
- ZNF615 (zinc finger protein 615)
- ANO7 (anoctamin 7)
- CANT1 (calcium activated nucleotidase 1)
- ZNF813 (zinc finger protein 813)
- HOMER2 (homer scaffold protein 2)
- STEAP4 (STEAP4 metalloreductase)
- PPM1H (protein phosphatase, Mg2+/Mn2+ dependent 1H)
- ARFGEF3 (ARFGEF family member 3)
- ARFGAP3 (ARF GTPase activating protein 3)
- TESK2 (testis associated actin remodelling kinase 2)
- RNF41 (ring finger protein 41)
- GOLM1 (golgi membrane protein 1)
- SMIM31 (small integral membrane protein 31)
- TRPV6 (transient receptor potential cation channel subfamily V member 6)
- SLC30A4 (solute carrier family 30 member 4)
- NPY4R2 (neuropeptide Y receptor Y4-2)
- TUT7 (terminal uridylyl transferase 7)
- PABPC1L2A (poly(A) binding protein cytoplasmic 1 like 2A)
- SPOCK1 (SPARC (osteonectin), cwcv and kazal like domains proteoglycan 1)
- CUX2 (cut like homeobox 2)
- CENPN (centromere protein N)
- HOXB13 (homeobox B13)
- NEDD4L (NEDD4 like E3 ubiquitin protein ligase)
- ALDH1A3 (aldehyde dehydrogenase 1 family member A3)
- ACP3 (acid phosphatase 3)
- KLK3 (kallikrein related peptidase 3)
- NWD1 (NACHT and WD repeat domain containing 1)
- TDRD6 (tudor domain containing 6)
- SERINC5 (serine incorporator 5)
- NAAA (N-acylethanolamine acid amidase)
- ERG (ETS transcription factor ERG)
- ZNF761 (zinc finger protein 761)
- PABPC1L2B (poly(A) binding protein cytoplasmic 1 like 2B)
- TMEM268 (transmembrane protein 268)
- CAB39L (calcium binding protein 39 like)
- GK5 (glycerol kinase 5)
- FOLH1 (folate hydrolase 1)
- PDLIM5 (PDZ and LIM domain 5)
- GRIN3A (glutamate ionotropic receptor NMDA type subunit 3A)
- TRIM68 (tripartite motif containing 68)
- CSGALNACT1 (chondroitin sulfate N-acetylgalactosaminyltransferase 1)
- RAB3B (RAB3B, member RAS oncogene family)
- KCNN2 (potassium calcium-activated channel subfamily N member 2)
- SEC22C (SEC22 homolog C, vesicle trafficking protein)
- RFPL2 (ret finger protein like 2)
- RDH11 (retinol dehydrogenase 11)
- PRAC1 (PRAC1 small nuclear protein)
- ARHGAP6 (Rho GTPase activating protein 6)
- OR51E2 (olfactory receptor family 51 subfamily E member 2)
- SIM2 (SIM bHLH transcription factor 2)
- BEND4 (BEN domain containing 4)
- ACACA (acetyl-CoA carboxylase alpha)
- TXNDC16 (thioredoxin domain containing 16)
- PDE9A (phosphodiesterase 9A)
- ZNF614 (zinc finger protein 614)
- SPDEF (SAM pointed domain containing ETS transcription factor)
- PM20D2 (peptidase M20 domain containing 2)
- PLPP1 (phospholipid phosphatase 1)
- ERGIC1 (endoplasmic reticulum-golgi intermediate compartment 1)
- MAML3 (mastermind like transcriptional coactivator 3)
- SLC45A3 (solute carrier family 45 member 3)
- ABCC4 (ATP binding cassette subfamily C member 4 (PEL blood group))
- SLC44A4 (solute carrier family 44 member 4)
- CDK19 (cyclin dependent kinase 19)
- PRKD1 (protein kinase D1)
- ZBTB10 (zinc finger and BTB domain containing 10)
- CDYL2 (chromodomain Y like 2)
- ZNF827 (zinc finger protein 827)
- GUCY1A1 (guanylate cyclase 1 soluble subunit alpha 1)
- DMXL1 (Dmx like 1)
- CPNE4 (copine 4)
- NKX3-1 (NK3 homeobox 1)
- RWDD2A (RWD domain containing 2A)
- ZNF350 (zinc finger protein 350)
- PPP3CA (protein phosphatase 3 catalytic subunit alpha)
- ENTPD5 (ectonucleoside triphosphate diphosphohydrolase 5)

Gene set: SLC5A4-AS1
